PMCH (Homo sapiens): relations recorded in curated interaction databases

PMCH interacts with B4GALT5 (BioGRID) [PMID 33961781]; BIRC6 (BioGRID) [PMID 33961781]; CDKN2D (BioGRID) [PMID 33961781]; CPE (HPRD) [PMID 8770919]; FURIN (HPRD) [PMID 10037747]; HERC2 (BioGRID) [PMID 33961781]; ITIH2 (BioGRID) [PMID 33961781]; MAEA (BioGRID) [PMID 33961781]; MCHR1 (HPRD) [PMID 11478907]; MCHR2 (HPRD) [PMID 11416225]; MIB2 (BioGRID) [PMID 33961781]; NPW (BioGRID) [PMID 33961781]; NPY (HPRD) [PMID 12106685]; PCSK1 (HPRD) [PMID 10037747]; PCSK2 (HPRD) [PMID 10037747]; PCSK5 (HPRD) [PMID 10037747]; PCSK6 (HPRD) [PMID 10037747]; PCSK7 (HPRD) [PMID 10037747]; SERPINC1 (BioGRID) [PMID 33961781]; SULF1 (BioGRID) [PMID 33961781]; TMEM59 (BioGRID) [PMID 33961781]; TPST1 (BioGRID) [PMID 33961781]; VGF (BioGRID) [PMID 33961781]; VWDE (BioGRID) [PMID 33961781].